GPC3
Homo sapiens, miEAA, miRTarBase mature

microRNAs (3):
- hsa-miR-219a-5p
- hsa-miR-520c-3p
- hsa-miR-1271-5p
